Gene set: Oligodendrocyte Brain Human
Species: Homo sapiens
Database: Enrichr library CellMarker 2024
Set type: marker genes of a cell type
Resource: http://bio-bigdata.hrbmu.edu.cn/CellMarker/

Genes (180):
CXADR, RPL31, GPR37L1, GRM3, GRIA1, P2RX7, VCAN, KCNIP3, GALNT6, EEF2, ERMN, TMEM97, NPPA, PLEKHB1, SEC14L5, TNK2, MARCKSL1, HIP1, GJB1, LRCH4, LIMA1, CSPG4, TMSB4X, IFITM10, TCF12,
APC, ASPA, NME1, FABP7, NME2, EEF1B2, CRTC1, ZEB2, NACA, GPR37, PLP1, CNTNAP2, NPM1, MYT1, TMSB10, FA2H, OPCML, DAAM2, RPS17, TRAF4, ERBB3, GPR17, TUBB4A, RAB2A, FAU,
KCNH8, PCDH9, APOD, ZDHHC9, POLR2F, SNX1, WSCD1, RPS23, PID1, DLL3, FDPS, SOX8, GSN, SGK2, TUBB3, LMF1, UGT8, PDGFRA, HIPK2, NAP1L1, DSCAM, LHFPL3, MTSS1, TIRAP, ZCCHC24,
ATCAY, ENPP6, CLDN11, SLC1A1, PPP1R14A, DHCR24, CNP, MOG, PHLDA1, COX7C, PLLP, SHISA4, OPALIN, PCDH15, EIF3L, AMOTL2, TUBB2A, SOX10, MAP1A, EIF3E, MAP6D1, ANGPTL2, GPR62, RPL13A, EPN2,
LGI3, ACTG1, FXYD6, AMH, GRIA4, OLIG2, OMG, GRIA2, PHACTR3, CNDP1, QKI, CDH13, RTN4, GRIK2, ASIC1, TM7SF2, MAG, LDHB, TNR, NXPH1, MOBP, ARL4A, GLB1, SHC4, RAB33A,
LIMS2, UQCRB, MBL2, ADAMTS4, ATP5F1E, GAP43, EDIL3, SOX6, SCD, ALCAM, BIN1, AFAP1L2, RFFL, SIRT2, FGFBP3, PHLDB1, CRB1, NEU4, RTKN, RACK1, DLL1, KLK6, OLIG1, SHD, PLPPR1,
RGL4, KLRC2, MICAL1, SNX22, THY1, SERINC5, SGSM3, RPSA2, PRKCQ, RGMB, EVI2A, TAGLN3, CDK18, BCAS1, SGK1, PTGDS, PGRMC1, MEST, CDHR1, DPYD, TMEFF2, FERMT1, MAP2, DHCR7, RPS2,
F3, VIPR2, PLEKHH1, ZNF488, LPAR1
